Organism: Homo sapiens
Source: DGIdb

Targets (9):
- CASP2 (caspase 2): DTC
- CASP3 (caspase 3): DTC
- CASR (calcium sensing receptor): agonist; GuideToPharmacology
- CYP2C19 (cytochrome P450 family 2 subfamily C member 19): DTC
- DRD1 (dopamine receptor D1): DTC
- EHMT2 (euchromatic histone lysine methyltransferase 2): DTC
- KCNJ4 (potassium inwardly rectifying channel subfamily J member 4): blocker; GuideToPharmacology
- TRPM4 (transient receptor potential cation channel subfamily M member 4): blocker; GuideToPharmacology
- TRPM5 (transient receptor potential cation channel subfamily M member 5): blocker; GuideToPharmacology

Compound: SPERMINE
